Organism: Homo sapiens
Source: Enrichr library BioPlex 2017
Set type: proteins that physically interact with the named protein or belong to its complex
Resource: http://bioplex.hms.harvard.edu/

Genes (23):
- KCTD17 (potassium channel tetramerization domain containing 17)
- FTO (FTO alpha-ketoglutarate dependent dioxygenase)
- LDLR (low density lipoprotein receptor)
- LRP4 (LDL receptor related protein 4)
- KIF2C (kinesin family member 2C)
- LGALS1 (galectin 1)
- NELL2 (neural EGFL like 2)
- ZKSCAN3 (zinc finger with KRAB and SCAN domains 3)
- PCBP3 (poly(rC) binding protein 3)
- NAGPA (N-acetylglucosamine-1-phosphodiester alpha-N-acetylglucosaminidase)
- BUB1B (BUB1 mitotic checkpoint serine/threonine kinase B)
- GCLC (glutamate-cysteine ligase catalytic subunit)
- ZKSCAN4 (zinc finger with KRAB and SCAN domains 4)
- NELL1 (neural EGFL like 1)
- SYDE1 (synapse defective Rho GTPase activating protein 1)
- TINAG (tubulointerstitial nephritis antigen)
- DCAF5 (DDB1 and CUL4 associated factor 5)
- PROZ (protein Z, vitamin K dependent plasma glycoprotein)
- CDKAL1 (CDKAL1 threonylcarbamoyladenosine tRNA methylthiotransferase)
- KIF2A (kinesin family member 2A)
- SORL1 (sortilin related receptor 1)
- FBLN1 (fibulin 1)
- KIF3A (kinesin family member 3A)

Gene list: TYW3
